Organism: Arabidopsis thaliana
Source: Gene Ontology annotations
Aspect: cellular component
Evidence codes: IDA direct assay

Genes annotated directly (1):
- SYP73 (syntaxin of plants 73): part of, IDA PMID:27866894

GO term: filamentous actin
A two-stranded helical polymer of the protein actin.
Identifier: GO:0031941
Synonyms: F-actin
Parent terms: is a protein-containing complex; part of actin filament
